# muscle cell of abdominal 1 ventral oblique muscle 3

Organism: Drosophila melanogaster
Source: FlyBase phenotype annotations (phenotypic class, or the anatomical structure affected)

Any muscle cell (FBbt:00005074) that is part of some abdominal 1 ventral oblique muscle 3 (FBbt:00058491).

Genes whose perturbation gives this phenotype (1):
- insc (inscuteable): insc<3> PMID:7615665

Identifier: FBbt:00000670
Synonyms: A1 VO3 cell
Parent terms: is a muscle cell of A1-7 ventral oblique muscle 3; is a abdominal 1 ventral oblique muscle cell; part of abdominal 1 ventral oblique muscle 3
